Disease: Fanconi renotubular syndrome 5
Species: Homo sapiens
Database: Alliance of Genome Resources disease annotations
Description: A Fanconi syndrome that is characterized by proximal renotubular dysfunction from birth, followed by progressive kidney disease and pulmonary fibrosis and that has material basis in homozygous mutation in the NDUFAF6 gene on chromosome 8q22.
Identifier: DOID:0080761
Synonyms: Acadian-variant Fanconi syndrome; FRTS5
Parent terms: is a autosomal recessive disease; is a Fanconi syndrome
Evidence codes: IAGP association of genotype and phenotype

Associated genes (1):
- NDUFAF6 (NADH:ubiquinone oxidoreductase complex assembly factor 6): implicated, IAGP
